# Meningitis

Organism: Homo sapiens
Source: Harmonizome dataset CTD Gene-Disease Associations
Set type: disease
Association: gene-disease associations by manual literature curation
Measurement: association by literature curation

Meningitis is a nervous system infectious disease characterized as an inflammation of the pia-arachnoid meninges. It can be caused by growth of bacteria, fungi, or parasites within the subarachnoid space or by the growth of bacteria or viruses within the meningeal or ependymal cells. Meningitis is a diffuse infection caused by a variety of different agents. (Human Disease Ontology, DOID_9471)

Genes (41):
- C8A (complement C8 alpha chain)
- C8B (complement C8 beta chain)
- CRP (C-reactive protein)
- IL10 (interleukin 10)
- SLC22A7 (solute carrier family 22 member 7)
- TNF (tumor necrosis factor)
- IL6 (interleukin 6)
- ABCC3 (ATP binding cassette subfamily C member 3)
- IL1B (interleukin 1 beta)
- MMP3 (matrix metallopeptidase 3)
- POMC (proopiomelanocortin)
- CASP3 (caspase 3)
- VEGFA (vascular endothelial growth factor A)
- NR3C1 (nuclear receptor subfamily 3 group C member 1)
- ABCC2 (ATP binding cassette subfamily C member 2)
- IFNG (interferon gamma)
- HIF1A (hypoxia inducible factor 1 subunit alpha)
- CDKN1A (cyclin dependent kinase inhibitor 1A)
- CCL3 (C-C motif chemokine ligand 3)
- MMP13 (matrix metallopeptidase 13)
- CCL2 (C-C motif chemokine ligand 2)
- TGFB1 (transforming growth factor beta 1)
- JUN (Jun proto-oncogene, AP-1 transcription factor subunit)
- CAT (catalase)
- HPGD (15-hydroxyprostaglandin dehydrogenase)
- BAX (BCL2 associated X, apoptosis regulator)
- SLC22A8 (solute carrier family 22 member 8)
- VCAM1 (vascular cell adhesion molecule 1)
- ICAM1 (intercellular adhesion molecule 1)
- IGFBP5 (insulin like growth factor binding protein 5)
- ABCB1 (ATP binding cassette subfamily B member 1)
- CYP3A4 (cytochrome P450 family 3 subfamily A member 4)
- HSD11B2 (hydroxysteroid 11-beta dehydrogenase 2)
- CXCL8 (C-X-C motif chemokine ligand 8)
- CCNG1 (cyclin G1)
- COL3A1 (collagen type III alpha 1 chain)
- NPY (neuropeptide Y)
- IL4 (interleukin 4)
- F3 (coagulation factor III, tissue factor)
- RGS4 (regulator of G protein signaling 4)
- INS (insulin)

Link: http://ctdbase.org/detail.go?type=disease&acc=MESH:D008581
